MP_SUPERNUMERARY_TEETH
Mus musculus, MSigDB 2026.2.Mm, Mammalian Phenotype Ontology

presence of a supernumerary, i.e., extra, tooth or teeth

Exact source: MP:0004033

Members (13):
Osr2, Sostdc1, Rps6ka3, Ift88, Edar, Crebbp, Wnt10a, Tnfsf11, Sp6, Lrp4, Trp63, Spry4, Spry2
